# proteinase activated receptor binding

Organism: Canis lupus familiaris
Source: Gene Ontology annotations
Aspect: molecular function
Evidence codes: IEA electronic annotation

Binding to a proteinase activated receptor.

Genes annotated directly (1):
- PHB1 (prohibitin 1): enables, IEA

Identifier: GO:0031871
Parent terms: is a G protein-coupled receptor binding
